Kinase: CDK20 (cyclin dependent kinase 20)
Species: Homo sapiens
Database: KEA3, STRING.bind library
Content: physical partners from STRING

Interacting proteins (104):
- A1BG-AS1 (A1BG antisense RNA 1)
- BIVM-ERCC5 (BIVM-ERCC5 readthrough)
- BRIP1 (BRCA1 interacting DNA helicase 1)
- CCNB1 (cyclin B1)
- CCNB2 (cyclin B2)
- CCNC (cyclin C)
- CCNH (cyclin H)
- CCNK (cyclin K)
- CCNL1 (cyclin L1)
- CCNL2 (cyclin L2)
- CCNQ (cyclin Q)
- CCNT1 (cyclin T1)
- CCNT2 (cyclin T2)
- CDC73 (cell division cycle 73)
- CDK12 (cyclin dependent kinase 12)
- CDK13 (cyclin dependent kinase 13)
- CDK9 (cyclin dependent kinase 9)
- CFAP20 (cilia and flagella associated protein 20)
- CKS1B (CDC28 protein kinase regulatory subunit 1B)
- CKS2 (CDC28 protein kinase regulatory subunit 2)
- CNPPD1 (cyclin Pas1/PHO80 domain containing 1)
- CTDP1 (CTD phosphatase 1)
- CTR9 (CTR9 component of Paf1/RNA polymerase II complex)
- DDX11 (DEAD/H-box helicase 11)
- DUSP11 (dual specificity phosphatase 11)
- ERC1 (ELKS/RAB6-interacting/CAST family member 1)
- ERCC1 (ERCC excision repair 1, endonuclease non-catalytic subunit)
- ERCC2 (ERCC excision repair 2, TFIIH core complex helicase subunit)
- ERCC3 (ERCC excision repair 3, TFIIH core complex helicase subunit)
- ERCC4 (ERCC excision repair 4, endonuclease catalytic subunit)
- ERCC5 (ERCC excision repair 5, endonuclease)
- ERCC6 (ERCC excision repair 6, chromatin remodeling factor)
- ERCC6L2 (ERCC excision repair 6 like 2)
- FAAP24 (FA core complex associated protein 24)
- FANCD2 (FA complementation group D2)
- FEN1 (flap structure-specific endonuclease 1)
- FKBP8 (FKBP prolyl isomerase 8)
- GEN1 (GEN1 structure-specific endonuclease)
- GTF2B (general transcription factor IIB)
- GTF2E1 (general transcription factor IIE subunit 1)
- GTF2E2 (general transcription factor IIE subunit 2)
- GTF2H1 (general transcription factor IIH subunit 1)
- GTF2H2 (general transcription factor IIH subunit 2)
- GTF2H2C (GTF2H2 family member C)
- GTF2H3 (general transcription factor IIH subunit 3)
- GTF2H4 (general transcription factor IIH subunit 4)
- GTF2H5 (general transcription factor IIH subunit 5)
- GTF2IRD1 (GTF2I repeat domain containing 1)
- KDM6A (lysine demethylase 6A)
- KDM6B (lysine demethylase 6B)
- KEAP1 (kelch like ECH associated protein 1)
- MNAT1 (MNAT1 component of CDK activating kinase)
- NME2 (NME/NM23 nucleoside diphosphate kinase 2)
- NOP58 (NOP58 ribonucleoprotein)
- NTPCR (nucleoside-triphosphatase, cancer-related)
- PCNA (proliferating cell nuclear antigen)
- POLR1A (RNA polymerase I subunit A)
- POLR1B (RNA polymerase I subunit B)
- POLR1C (RNA polymerase I and III subunit C)
- POLR2A (RNA polymerase II subunit A)
- POLR2B (RNA polymerase II subunit B)
- POLR2C (RNA polymerase II subunit C)
- POLR2D (RNA polymerase II subunit D)
- POLR2E (RNA polymerase II, I and III subunit E)
- POLR2F (RNA polymerase II, I and III subunit F)
- POLR2G (RNA polymerase II subunit G)
- POLR2J (RNA polymerase II subunit J)
- POLR2J3 (RNA polymerase II subunit J3)
- POLR3A (RNA polymerase III subunit A)
- POLR3B (RNA polymerase III subunit B)
- POLR3H (RNA polymerase III subunit H)
- PSMB2 (proteasome 20S subunit beta 2)
- PSMC6 (proteasome 26S subunit, ATPase 6)
- PTCD1 (pentatricopeptide repeat domain 1)
- RBBP4 (RB binding protein 4, chromatin remodeling factor)
- RNGTT (RNA guanylyltransferase and 5'-phosphatase)
- RNMT (RNA guanine-7 methyltransferase)
- RPAP2 (RNA polymerase II associated protein 2)
- RPRD1A (regulation of nuclear pre-mRNA domain containing 1A)
- RPRD1B (regulation of nuclear pre-mRNA domain containing 1B)
- RPRD2 (regulation of nuclear pre-mRNA domain containing 2)
- RTEL1 (regulator of telomere elongation helicase 1)
- RTF1 (RTF1 homolog, Paf1/RNA polymerase II complex component)
- SETX (senataxin)
- SMC1A (structural maintenance of chromosomes 1A)
- SSR4 (signal sequence receptor subunit 4)
- STUB1 (STIP1 homology and U-box containing protein 1)
- SUPT16H (SPT16 homolog, facilitates chromatin remodeling subunit)
- SUPT4H1 (SPT4 homolog, DSIF elongation factor subunit)
- SUPT5H (SPT5 homolog, DSIF elongation factor subunit)
- SUPT6H (SPT6 homolog, histone chaperone and transcription elongation factor)
- TAF1 (TATA-box binding protein associated factor 1)
- TAF1L (TATA-box binding protein associated factor 1 like)
- TAF4 (TATA-box binding protein associated factor 4)
- TAF4B (TATA-box binding protein associated factor 4b)
- TBP (TATA-box binding protein)
- TBPL1 (TATA-box binding protein like 1)
- TBPL2 (TATA-box binding protein like 2)
- TCEA1 (transcription elongation factor A1)
- TCEA2 (transcription elongation factor A2)
- TRAFD1 (TRAF-type zinc finger domain containing 1)
- TTF1 (transcription termination factor 1)
- UBXN7 (UBX domain protein 7)
- XPA (XPA, DNA damage recognition and repair factor)
